# RCC-AB

Organism: Homo sapiens
Source: Harmonizome dataset COSMIC Cell Line Gene CNV Profiles
Set type: cell line
Association: gene-cell line associations by copy number variation of gene across cell lines
Measurement: copy number variation by microarray

cell line derived from kidney (Catalogue of Somatic Mutations In Cancer)

Low copy number (2):
RBFOX1, FFAR3
